# mitochondrial respiratory chain complex IV biogenesis (GO:0097034)

Organism: Danio rerio
Source: FishEnrichr library GO Biological Process 2018
Set type: genes annotated to a Gene Ontology biological process

Genes (10):
coa3a, coa5, cox14, cox17, cox19, cox20, pet100, pet117, sco2, si:dkey-118j18
